Williams Syndrome
Homo sapiens, DisGeNET, all sources

UMLS: C0175702
Class: Disease or Syndrome

Score 0.3 or more (8):
- GTF2I (general transcription factor IIi)
- LIMK1 (LIM domain kinase 1)
- BAZ1B (bromodomain adjacent to zinc finger domain 1B)
- GTF2IRD1 (GTF2I repeat domain containing 1)
- DLG4 (discs large MAGUK scaffold protein 4)
- ELN (elastin)
- MLXIPL (MLX interacting protein like)
- FKBP6 (FKBP prolyl isomerase family member 6 (inactive))

Score 0.1 to 0.3 (5):
CLIP2 FZD9 EIF4H LOX SRC

Score below 0.1, mostly text-mined (91):
FBN1, STX1A, ADAMTS17, ADAMTS10, GTF2IRD2, NCF1, RFC2, CALCA, FZD3, BCL7B, NSUN5, ARSD, ATR, CDKN1C, CLDN4, CLDN3, DECR1, GTF2IP1, H2AX, S100A12, LAT2, WRN, PDLIM1, BUD23, LMBR1,
ACTB, AVP, BCL7A, SERPING1, CACNA2D1, CALCR, COX8A, DDX11, DMBT1, ELK3, FMR1, FRA7G, GABRA1, HSPB1, HSPB2, HTC2, LTBP2, SMAD1, MBNL1, NCF4, PRKN, PCNA, SERPINA1, PLS3, PMP22,
PMS2, POMC, CLIP1, SPRR2A, SYN1, HNF1B, TG, TRPC3, VDR, ZNF24, ZNF143, FZD5, FZD1, HSPB3, ADAMTSL2, PDLIM5, CTCF, STAG3, ZNF629, PRPF31, TBL2, PCLO, ZNF44, TRPV6, PRDM9,
NSD1, MUL1, ZNF436, RCC1L, DNAJC30, EBPL, ZNF501, TRIM50, SIRPA, ZNF569, CBLL2, ZNF763, TRIM73, TRIM74, PLF, WBSCR23
